secretory diarrhea
Homo sapiens, Rat Genome Database disease ontology annotations

A diarrhea where there is an increase in the active secretion, or there is an inhibition of absorption causing little to no structural damage. The most common cause of this type of diarrhea is a cholera toxin that stimulates the secretion of anions, especially chloride ions.

Identifier: DOID:0050129
Parent terms: is a diarrhea
Child terms with annotated genes: congenital secretory chloride diarrhea 1 (1); congenital secretory sodium diarrhea 8 (1); congenital malabsorptive diarrhea 4 (1); congenital secretory sodium diarrhea 3 (1); immune dysregulation-polyendocrinopathy-enteropathy-X-linked syndrome (2)
Evidence codes: IAGP association of genotype and phenotype

Genes annotated directly (1):
- EPCAM (epithelial cell adhesion molecule): IAGP from ClinVar PMID:23462293

Further genes annotated to more specific terms (6):
- DOCK8 (dedicator of cytokinesis 8)
- FOXP3 (forkhead box P3)
- NEUROG3 (neurogenin 3)
- SLC26A3 (solute carrier family 26 member 3)
- SLC9A3 (solute carrier family 9 member A3)
- SPINT2 (serine peptidase inhibitor, Kunitz type 2)
